GO term: protein-glycine ligase activity
Species: Mus musculus
Database: Gene Ontology annotations
Description: Catalysis of the reaction: ATP + glycine + L-glutamyl-[protein] = ADP + glycyl-L-glutamyl-[protein] + H+ + phosphate.
Identifier: GO:0070735
Synonyms: protein glycylase activity
Parent terms: is a acid-amino acid ligase activity; is a catalytic activity, acting on a protein
Child terms with annotated genes: protein-glycine ligase activity, initiating (2); protein-glycine ligase activity, elongating (1)
Aspect: molecular function
Evidence codes: EXP inferred from experiment; IDA direct assay; IEA electronic annotation; ISO sequence orthology

Genes annotated directly (3):
- Ttll10 (tubulin tyrosine ligase-like family, member 10): enables, IDA PMID:19524510; IEA
- Ttll3 (tubulin tyrosine ligase-like family, member 3): enables, IDA PMID:19524510; IEA; ISO
- Ttll8 (tubulin tyrosine ligase-like family, member 8): enables, IDA PMID:19524510; EXP PMID:28576883; IEA
